Organism: Schizosaccharomyces pombe
Source: Gene Ontology annotations
Aspect: molecular function
Evidence codes: IDA direct assay; ISS sequence or structural similarity

Genes annotated directly (2):
- bsu1 (vitatmin B6 import carrier Bsu1): enables, IDA PMID:15701794
- SPOM_SPCC576.17C: enables, ISS

GO term: pyridoxine transmembrane transporter activity
Enables the transfer of pyridoxine from one side of a membrane to the other. Pyridoxine, 2-methyl-3-hydroxy-4,5-bis(hydroxymethyl)pyridine, is one of the vitamin B6 compounds. Pyridoxal, pyridoxamine and pyridoxine are collectively known as vitamin B6, and are efficiently converted to the biologically active form of vitamin B6, pyridoxal phosphate.
Identifier: GO:0031928
Parent terms: is a transmembrane transporter activity
